regulation of oxidoreductase activity (GO:0051341)
Drosophila melanogaster, FlyEnrichr library GO Biological Process GeneRIF

Set type: genes linked to the term through PubMed papers that mention both

Genes (12):
boss, Desat1, Hsp27, Hsp70Aa, Hsp83, Kdm4A, poe, rk, rl, Tep4, Trxr1, Usp47
